Sephs1
Mus musculus, miEAA, miRTarBase mature

microRNAs (2):
mmu-miR-301b-3p mmu-miR-34b-5p
